Organism: Mus musculus
Source: miEAA, GO Annotations indirect mature

microRNAs (74):
mmu-miR-126a-5p mmu-miR-1195 mmu-miR-10a-5p mmu-miR-375-3p mmu-miR-106b-5p mmu-miR-150-5p mmu-miR-706 mmu-miR-292a-5p mmu-miR-324-5p mmu-miR-590-5p mmu-miR-331-5p mmu-miR-1199-5p mmu-miR-3074-1-3p mmu-miR-539-3p mmu-miR-466k mmu-miR-298-5p mmu-miR-124-3p mmu-miR-338-3p mmu-miR-412-3p mmu-miR-21a-5p mmu-miR-3089-5p mmu-miR-5101 mmu-miR-431-5p mmu-miR-339-5p mmu-miR-455-3p
mmu-miR-1264-3p mmu-miR-20a-5p mmu-miR-709 mmu-miR-19a-3p mmu-miR-1a-3p mmu-miR-5127 mmu-miR-223-3p mmu-miR-222-3p mmu-miR-532-3p mmu-miR-760-5p mmu-miR-137-3p mmu-miR-1897-5p mmu-miR-106a-5p mmu-miR-5135 mmu-miR-3969 mmu-miR-466c-3p mmu-miR-466d-5p mmu-miR-669f-3p mmu-miR-381-3p mmu-miR-665-3p mmu-miR-361-5p mmu-miR-1894-5p mmu-miR-1928 mmu-miR-351-5p mmu-miR-5119
mmu-miR-290a-5p mmu-miR-93-5p mmu-miR-1983 mmu-miR-466p-3p mmu-miR-466i-5p mmu-miR-221-3p mmu-miR-24-3p mmu-miR-149-5p mmu-miR-15a-5p mmu-miR-296-3p mmu-miR-370-3p mmu-miR-362-5p mmu-miR-3082-5p mmu-miR-20b-5p mmu-miR-804 mmu-miR-466b-3p mmu-miR-10b-5p mmu-miR-425-5p mmu-miR-466l-5p mmu-miR-669e-5p mmu-miR-17-5p mmu-miR-125b-5p mmu-miR-5126 mmu-miR-376c-3p

microRNA set: negative regulation of systemic arterial blood pressure (GO:0003085)
